Organism: Homo sapiens
Source: Harmonizome dataset NURSA Protein Complexes
Set type: protein complex
Association: protein-protein complex associations by identification of protein in complex recovered using IP-MS
Measurement: protein complex by immuno-precipitation followed by mass spectrometry

Genes (89):
ABT1, ACTG1, BID, CALR, CALU, CCP110, CCT2, CCT5, CDC5L, COLGALT1, DCD, DDB1, DDX39A, DDX5, DNAJC3, EEF1A2, ENPP2, EXOSC10, FLNA, GANAB, GMIP, GZMA, HNRNPA0, HNRNPK, HNRNPU,
HSP90AB1, HSP90B1, HSPA1A, HSPA1L, HSPA5, HSPA8, HSPB1, HYOU1, ITGB6, KIF5C, LLPH, LMNA, LYZ, MAP7, NDRG1, NOLC1, NUCLEOLIN, NUMA1, NXPE4, P3H1, P4HA1, P4HB, PADI1, PCBP1, PCBP2,
PDIA3, PDIA4, PDIA6, PKM, PLOD1, PLOD2, PLOD3, PRAMEF2, PRDX1, PRDX4, PTBP1, RAB10, RBBP4, RBBP7, RFC2, RFC3, RIF1, RPLP1, RPLP2, RUVBL1, RUVBL2, SERPING1, SFPQ, SMARCE1, TCOF1,
TFAP2C, TMEM109, TMPRSS12, TOP2A, TPR, TRIM21, TUBA1C, TUBA3E, TUBB, TUBB2A, TUBB4B, TUBB6, UBQLN1, WDR36

Gene list: EPI-2516-1 (VTCN1)
